Set: TG(22:1(13Z)/14:1(9Z)/22:6(4Z,7Z,10Z,13Z,16Z,19Z))
Species: Homo sapiens
Database: Harmonizome dataset HMDB Metabolites of Enzymes
Link: http://www.hmdb.ca/metabolites/HMDB51542
Set type: metabolite
Association: protein-metabolite associations by manual literature curation
Measurement: association by literature curation

Genes (34):
- APOA1 (apolipoprotein A1)
- APOA4 (apolipoprotein A4)
- APOA5 (apolipoprotein A5)
- APOB (apolipoprotein B)
- APOC3 (apolipoprotein C3)
- APOE (apolipoprotein E)
- CD36 (CD36 molecule (CD36 blood group))
- CEL (carboxyl ester lipase)
- CES1 (carboxylesterase 1)
- CETP (cholesteryl ester transfer protein)
- CPT1A (carnitine palmitoyltransferase 1A)
- CPT1B (carnitine palmitoyltransferase 1B)
- CPT2 (carnitine palmitoyltransferase 2)
- DGAT1 (diacylglycerol O-acyltransferase 1)
- DGAT2 (diacylglycerol O-acyltransferase 2)
- LIPA (lipase A, lysosomal acid type)
- LIPC (lipase C, hepatic type)
- LIPE (lipase E, hormone sensitive type)
- LIPF (lipase F, gastric type)
- LIPG (lipase G, endothelial type)
- LPL (lipoprotein lipase)
- MGLL (monoglyceride lipase)
- MOGAT1 (monoacylglycerol O-acyltransferase 1)
- MOGAT2 (monoacylglycerol O-acyltransferase 2)
- MOGAT3 (monoacylglycerol O-acyltransferase 3)
- MTTP (microsomal triglyceride transfer protein)
- P4HB (prolyl 4-hydroxylase subunit beta)
- PLB1 (phospholipase B1)
- PNLIP (pancreatic lipase)
- PNLIPRP1 (pancreatic lipase related protein 1)
- PNLIPRP2 (pancreatic lipase related protein 2 (gene/pseudogene))
- PNPLA3 (patatin like domain 3, 1-acylglycerol-3-phosphate O-acyltransferase)
- PNPLA4 (patatin like domain 4, phospholipase and triacylglycerol lipase)
- SLC27A1 (solute carrier family 27 member 1)
